Organism: Homo sapiens
Source: Harmonizome dataset DISEASES Experimental Gene-Disease Association Evidence Scores
Set type: disease
Association: gene-disease associations by integrating evidence from experimental studies
Measurement: genetic association by data aggregation from genome-wide association and other genetic association studies

Genes (60):
SLC44A4, HLA-C, HLA-A, TYR, RNASET2, C1QTNF6, FAP, RERE, FANCA, LPP, NOTCH4, HLA-DRB1, HLA-DQA1, TNXB, ATF6B, FKBPL, ADPRH, AGPAT1, RNF5, DDX39B, ZC3H7B, UBASH3A, MICA, SLC1A2, DDX6,
GTF2H4, MUC21, IL2RA, ATAT1, MUCL3, POU5F1, C6orf15, HLA-E, TRIM31, TRIM15, RPP21, TG, GZMB, BACH2, IER3, CASP7, HERC2, NEU1, HLA-G, TRIM26, TICAM1, SMOC2, PTPN22, IKZF4, MYH15,
RAB5B, ZMIZ1, RETNLB, HUNK, ZNF385B, SUOX, FOXP1, CCR6, SH2B3, ATXN2

Set: vitiligo
A disorder consisting of areas of macular depigmentation, commonly on extensor aspects of extremities, on the face or neck, and in skin folds. Age of onset is often in young adulthood and the condition tends to progress gradually with lesions enlarging and extending until a quiescent state is reached. (Experimental Factor Ontology, EFO_0004208)
